Relations of Homo sapiens SCARNA6 in curated interaction databases, through Pathway Commons

SCARNA6 interacts with RIGI (BioGRID) [PMID 32513696]; SIRT7 (BioGRID) [PMID 26867678].